GO term: mitochondrial tRNA methylation
Species: Saccharomyces cerevisiae S288C
Database: Gene Ontology annotations
Description: The posttranscriptional addition of methyl groups to specific residues in a mitochondrial tRNA molecule.
Identifier: GO:0070901
Parent terms: is a tRNA methylation; is a mitochondrial tRNA modification
Aspect: biological process
Evidence codes: IBA biological aspect of ancestor; IDA direct assay; IEA electronic annotation

Genes annotated directly (1):
- TRM5 (tRNA (guanine) methyltransferase): involved in, IDA PMID:17652090; IBA; IEA
